Disease: Encephalopathy, Toxic
Species: Homo sapiens
Database: DisGeNET, all sources
UMLS: C0149504
Class: Injury or Poisoning

Score 0.3 or more (29):
ADCYAP1 ADD3 ADRA1B ALOX5AP BCHE BCL2L1 CASP3 CCK CD3D CYP3A5 NQO1 FOS MTOR GABRR2 NFE2L2 P2RX1 ABCB1 PLAT PON1 PRKCD RNASE6 SRSF5 ST8SIA1 TGM1 TIMP3
PTGES3 LAT EGLN1 CRISPLD2
